Disease: distal arthrogryposis type 2B2
Species: Caenorhabditis elegans
Database: Alliance of Genome Resources disease annotations
Description: A distal arthrogryposis type 2B that has material basis in heterozygous mutation in the TNNT3 gene on chromosome 11p15.5.
Identifier: DOID:0111601
Synonyms: DA2B2; TNNT3-RELATED CONDITION
Parent terms: is a autosomal dominant disease; is a distal arthrogryposis type 2B
Evidence codes: IEA electronic annotation

Associated genes (4):
- tnt-4 (Troponin T, skeletal muscle): implicated via orthology, IEA based on TNNT3 (Hsa)
- tnt-3 (TropoNin T;Troponin T): implicated via orthology, IEA based on TNNT3 (Hsa)
- mup-2 (Troponin T): implicated via orthology, IEA based on TNNT3 (Hsa)
- tnt-2 (Troponin T): implicated via orthology, IEA based on TNNT3 (Hsa)
